Organism: Candida albicans SC5314
Source: Gene Ontology annotations
Aspect: molecular function
Evidence codes: IBA biological aspect of ancestor

Genes annotated directly (1):
- ISC1 (inositol phosphosphingolipid phospholipase): enables, IBA

GO term: 5'-tyrosyl-DNA phosphodiesterase activity
Catalysis of the hydrolysis of 5'-phosphotyrosyl groups formed as covalent intermediates (in DNA backbone breakage) between DNA topoisomerase II and DNA.
Identifier: GO:0070260
Parent terms: is a tyrosyl-DNA phosphodiesterase activity
